Qc-snares (QC-SNARE)
Drosophila melanogaster, FlyBase gene groups

Identifier: FBgg0000053
Parent terms: subgroup of Q-snares (Q-SNARE)

Members (4):
Syx8, Bet1, Syx6, Use1
